Organism: Homo sapiens
Source: Harmonizome dataset HMDB Metabolites of Enzymes
Set type: metabolite
Association: protein-metabolite associations by manual literature curation
Measurement: association by literature curation

Genes (34):
- APOA1 (apolipoprotein A1)
- APOA4 (apolipoprotein A4)
- APOA5 (apolipoprotein A5)
- APOB (apolipoprotein B)
- APOC3 (apolipoprotein C3)
- APOE (apolipoprotein E)
- CD36 (CD36 molecule (CD36 blood group))
- CEL (carboxyl ester lipase)
- CES1 (carboxylesterase 1)
- CETP (cholesteryl ester transfer protein)
- CPT1A (carnitine palmitoyltransferase 1A)
- CPT1B (carnitine palmitoyltransferase 1B)
- CPT2 (carnitine palmitoyltransferase 2)
- DGAT1 (diacylglycerol O-acyltransferase 1)
- DGAT2 (diacylglycerol O-acyltransferase 2)
- LIPA (lipase A, lysosomal acid type)
- LIPC (lipase C, hepatic type)
- LIPE (lipase E, hormone sensitive type)
- LIPF (lipase F, gastric type)
- LIPG (lipase G, endothelial type)
- LPL (lipoprotein lipase)
- MGLL (monoglyceride lipase)
- MOGAT1 (monoacylglycerol O-acyltransferase 1)
- MOGAT2 (monoacylglycerol O-acyltransferase 2)
- MOGAT3 (monoacylglycerol O-acyltransferase 3)
- MTTP (microsomal triglyceride transfer protein)
- P4HB (prolyl 4-hydroxylase subunit beta)
- PLB1 (phospholipase B1)
- PNLIP (pancreatic lipase)
- PNLIPRP1 (pancreatic lipase related protein 1)
- PNLIPRP2 (pancreatic lipase related protein 2 (gene/pseudogene))
- PNPLA3 (patatin like domain 3, 1-acylglycerol-3-phosphate O-acyltransferase)
- PNPLA4 (patatin like domain 4, phospholipase and triacylglycerol lipase)
- SLC27A1 (solute carrier family 27 member 1)

Set: TG(24:1(15Z)/20:2n6/24:1(15Z))
Link: http://www.hmdb.ca/metabolites/HMDB52189
